Gene set: JWE-035
Species: Homo sapiens
Database: Harmonizome dataset LINCS KinomeScan Kinase Inhibitor Targets
Set type: small molecule
Association: kinase-small molecule associations by percent inhibition of kinase by small molecule
Measurement: chemical bioactivity

Genes (34):
MAPK7 TAOK3 TAOK2 MKNK2 TAOK1 TNK1 AURKA CSF1R SBK3 MAP3K3 AURKB DCLK2 SRC SLK RET ABL2 NUAK1 CDK7 DCLK1 LCK PIP5K1A CSNK1G3 STK26 RIPK2 YES1
NUAK2 SBK1 ULK3 STK3 BMPR1B BLK AURKC PAK3 BMP2K
